Gene set: padi3
Species: Homo sapiens
Database: Harmonizome dataset GeneRIF Biological Term Annotations
Description: peptidyl arginine deiminase, type III. This gene encodes a member of the peptidyl arginine deiminase family of enzymes, which catalyze the post-translational deimination of proteins by converting arginine residues into citrullines in the presence of calcium ions. The family members have distinct substrate specificities and tissue-specific expression patterns. The type III enzyme modulates hair structural proteins, such as filaggrin in the hair follicle and trichohyalin in the inner root sheath, during hair follicle formation. Together with the type I enzyme, this enzyme may also play a role in terminal differentiation of the epidermis. This gene exists in a cluster with four other paralogous genes. [provided by RefSeq, Jul 2008] (NCBI Entrez Gene Database, 51702)
Set type: biological term
Association: gene-biological term associations from literature-supported statements describing functions of genes
Measurement: association by literature curation

Genes (7):
- FOS (Fos proto-oncogene, AP-1 transcription factor subunit)
- SP1 (Sp1 transcription factor)
- JUN (Jun proto-oncogene, AP-1 transcription factor subunit)
- JUND (JunD proto-oncogene, AP-1 transcription factor subunit)
- SP3 (Sp3 transcription factor)
- PADI4 (peptidyl arginine deiminase 4)
- PADI3 (peptidyl arginine deiminase 3)
